establishment of planar polarity (GO:0001736)
Drosophila melanogaster, FlyEnrichr library GO Biological Process 2018

Set type: genes annotated to a Gene Ontology biological process

Genes (52):
- in (inturned)
- Shroom
- LIMK1 (LIM domain kinase 1)
- tsr (twinstar)
- par-1 (par-1)
- Jra (Jun-related antigen)
- sqh (spaghetti squash)
- kermit (kermit)
- dgo (diego)
- jbug (jitterbug)
- Rho1 (Rho1)
- app (approximated)
- Abi (Abelson interacting protein)
- ds (dachsous)
- Rbsn-5 (Rabenosyn-5)
- stan (starry night)
- SMC3 (Structural maintenance of chromosomes 3)
- ft (fat)
- chas (chascon)
- fz (frizzled)
- dachs (dachs)
- kay (kayak)
- flr (flare)
- Rok (Rho kinase)
- Dlish (Dachs ligand with SH3s)
- puc (puckered)
- baz (bazooka)
- pk (prickle)
- hep (hemipterous)
- Pgcl (Pepsinogen C-like)
- Vang (Van Gogh)
- tow (target of wingless)
- Delta (delta)
- bsk (basket)
- Patj (patj)
- zip (zipper)
- kug (kugelei)
- fj (four-jointed)
- Mtl (Mig-2-like)
- otk (off-track)
- Wnt4 (Wnt oncogene analog 4)
- msn (misshapen)
- btsz (bitesize)
- scrib (scribble)
- nmo (nemo)
- otk2 (off-track2)
- mwh (multiple wing hairs)
- fy (fuzzy)
- dco (discs overgrown)
- Tom (Twin of m4)
- dsh (dishevelled)
- Galphao (G protein alpha subunit o)
